# ZNF430 (zinc finger protein 430)

Organism: Homo sapiens
Source: ChEA3, Enrichr query co-occurrence library
Content: the 300 genes that most often appear with the factor in gene lists submitted for enrichment analysis

Co-occurring genes (295):
ZNF486, NCOA3, ZNF91, ZNF14, PNPT1, EGR1, CREB1, GJD3, FKTN, ROCK2, ZNF682, TCAF1, INIP, ZNF652, LCOR, IL18, ZNF493, ORC6, N4BP2, ZNF738, BLZF1, ZMAT3, ERAP2, AHR, RPL7L1,
ZNF431, ZNF675, MSH3, GABPB1, HID1, MCM8, ZNF43, HSD17B7P2, TXNIP, LILRB1, SHCBP1, SLC16A12, PPA2, EPRS1, CHD9, DAPP1, SLC25A51, FKBP14, XTBD1, ALPP, CDAN1, PDCD7, NUBPL, PDE4C, USP49,
XPNPEP3, ZNF549, COLEC11, BHLHE40, ZNF254, ZNF100, MRPS12, MAGT1, ZNF708, OCIAD1, DUSP19, ITM2C, ZNF92, MIGA1, TMEM17, PABPC1, TMEM267, PHIP, LILRB3, ZNF394, DDIT4, ZNF85, AKR1D1, PCLAF, PRXL2A,
ZNF680, EID2B, BTG1, TRAF3, AURKB, DUSP12, AIRE, EFNA2, DDR2, ZNF786, XRCC2, F2R, LPP, MBD4, ZNF107, FOS, HNRNPU, DNAJC28, FEM1C, MCMDC2, HSP90AA1, ZNF148, CFLAR, BBX, LRRFIP1,
ZNF714, ZNF93, JUND, SLC2A3, JUN, KLHL24, RPS3A, HNRNPA2B1, CTDSP2, PDPK1, PDCD4, DDX51, BIRC3, DTWD2, POLR1B, ACTB, HNRNPD, EIF4A2, SRRM2, PJA2, ZNF273, VIM, MBTD1, TOP2A, IL17RD,
ZNF160, ZNF136, FAM177A1, HYPK, ZNF253, ZNF681, FARSB, KCNH6, MYC, CREBRF, NLRP8, B2M, NFKBIA, ARID5B, ATM, EEF2, GNPDA1, ANKRD12, ZNF674, ZNF69, ZNF223, CXCR4, HSPA8, KLF6, ZNF429,
LRRC37BP1, RPS27, EVI5, CRCP, NRIP1, ZNF138, SLC38A1, RPS29, VCAN, NIPBL, SLC44A4, IL10, RGS2, EEF1A1, RPL15, PPP1R15A, BAZ2B, ABRAXAS1, HSPH1, TOP2B, METTL21A, ITIH5, ZNF678, MTCH1, YWHAZ,
EIF3E, ANXA1, MTF2, PKN1, RPS3, ETS1, LDLR, BCLAF1, KLHL28, N4BP2L2, MATR3, FTL, ZNF626, DCLRE1C, HAUS2, PXDN, TMEM123, WSB1, RPS9, IFITM2, HOOK3, BPTF, DEK, DPYSL2, TUBA1A,
ZNF669, LRIG1, PNISR, ZNF292, RPL5, TMSB10, BLOC1S6, CCR6, PIGU, SQSTM1, IER3, ZNF267, TAX1BP1, PIK3C2A, ARID4B, CEP19, TBC1D32, PRNP, YRDC, ENO1, DCP2, ASPM, ADM, SNAPC1, SLC38A2,
MIS18BP1, PHF3, HACD4, MAP3K1, SCAF11, ZFAND5, ZNF845, RPL37A, H3-3A, RSF1, RAPGEF6, XBP1P1, SRCAP, ADD3, DUSP5, ZNF117, CDKN1A, ZNF483, IL6ST, OXR1, MYL12A, INSL6, ID3, LDHA, USP47,
RPLP1, SMCHD1, IFI6, MT2A, ZNF791, PCMTD1, SERPINB8, PTBP2, CHRNA5, BCL11A, ARL16, CALM1, CHD1, GNAS, PKN2, SEMA3E, JMJD1C, TUBA1B, TFRC, EZR, SUZ12, RPL3, BRWD1, RESF1, ZNF644,
CIRBP, PARP1, MELTF, MBD1, SARAF, CKS2, BMS1P1, MCM6, DENND1B, NOP53, EIF2AK4, MBNL1, RPS27A, ACTG1, SMG1, HMGB2, XRN1, RSL24D1, CXCL8, ZNF737
